# T follicular helper cells

Organism: Mus musculus
Source: PanglaoDB
Organ: Immune system
Germ layer: Mesoderm

Canonical markers (3):
- Cd200 (CD200 molecule)
- Icos (inducible T cell co-stimulator)
- P2rx7 (purinergic receptor P2X, ligand-gated ion channel, 7)

Other markers (9):
Bcl6, Cd3d, Cd4, Cd40lg, Cd84, Cxcr5, Pdcd1, Slamf1, Tnfsf4
